dermoid cyst
Rattus norvegicus, Rat Genome Database disease ontology annotations

A cystic teratoma that is composed exclusively of mature tissues derived from two or three germ layers (ectoderm, mesoderm and endoderm).

Identifier: DOID:2658
Synonyms: cystic dermoid choristoma; Dermoid; dermoid choristoma; Dermoid Cysts; Dermoids; dermoid tumour
Parent terms: is a cystic teratoma; is a mature teratoma; is a Cysts
Child terms with annotated genes: ring dermoid of cornea (1); oculoectodermal syndrome (1); dermoid cyst of ovary (2)
Evidence codes: ISO sequence orthology

Genes annotated directly (2):
- Ep300 (EP300 lysine acetyltransferase): ISO from ClinVar PMID:25741868
- Lrp2 (LDL receptor related protein 2): ISO from ClinVar PMID:25741868

Further genes annotated to more specific terms (4):
Pitx2 Nsd1 Foxo3 Kras
